microRNA set: Down syndrome
Species: Mus musculus
Database: miEAA, MNDR mature

microRNAs (72):
mmu-let-7b-5p, mmu-let-7c-5p, mmu-let-7d-5p, mmu-let-7g-5p, mmu-miR-10b-5p, mmu-miR-124-3p, mmu-miR-125b-5p, mmu-miR-128-3p, mmu-miR-130a-3p, mmu-miR-130a-5p, mmu-miR-130b-3p, mmu-miR-130b-5p, mmu-miR-130c, mmu-miR-135b-5p, mmu-miR-136-5p, mmu-miR-138-5p, mmu-miR-141-3p, mmu-miR-148a-3p, mmu-miR-155-5p, mmu-miR-16-5p, mmu-miR-181c-5p, mmu-miR-182-5p, mmu-miR-183-5p, mmu-miR-187-3p, mmu-miR-18a-5p,
mmu-miR-195a-5p, mmu-miR-196a-5p, mmu-miR-196b-5p, mmu-miR-199a-5p, mmu-miR-19a-3p, mmu-miR-200a-3p, mmu-miR-200b-3p, mmu-miR-200c-3p, mmu-miR-203-3p, mmu-miR-210-3p, mmu-miR-214-3p, mmu-miR-223-3p, mmu-miR-224-5p, mmu-miR-23a-3p, mmu-miR-24-3p, mmu-miR-26a-5p, mmu-miR-27b-3p, mmu-miR-29b-3p, mmu-miR-301a-3p, mmu-miR-301b-3p, mmu-miR-30b-5p, mmu-miR-30c-5p, mmu-miR-322-3p, mmu-miR-33-5p, mmu-miR-342-5p,
mmu-miR-345-3p, mmu-miR-346-5p, mmu-miR-351-5p, mmu-miR-361-5p, mmu-miR-362-3p, mmu-miR-369-5p, mmu-miR-375-3p, mmu-miR-383-5p, mmu-miR-423-5p, mmu-miR-429-3p, mmu-miR-486a-5p, mmu-miR-497a-3p, mmu-miR-497a-5p, mmu-miR-497b, mmu-miR-500-3p, mmu-miR-505-3p, mmu-miR-541-5p, mmu-miR-652-3p, mmu-miR-7b-5p, mmu-miR-802-5p, mmu-miR-9-5p, mmu-miR-96-5p
